GO term: signal peptidase activity
Species: Dictyostelium discoideum
Database: Gene Ontology annotations
Description: An endopeptidase that cleaves a hydrophobic, N-terminal signal or leader sequences from mitochondrial, secreted and periplasmic proteins.
Identifier: GO:0009003
Parent terms: is a endopeptidase activity
Aspect: molecular function
Evidence codes: IEA electronic annotation; ISS sequence or structural similarity

Genes annotated directly (2):
- mppB (mitochondrial processing peptidase beta subunit): enables, IEA; ISS
- sec11 (microsomal signal peptidase subunit): enables, IEA; ISS
